Organism: Homo sapiens
Source: Harmonizome dataset HMDB Metabolites of Enzymes
Set type: metabolite
Association: protein-metabolite associations by manual literature curation
Measurement: association by literature curation

Genes (34):
P4HB PNLIPRP1 CEL DGAT2 CETP CES1 PNLIP MTTP LIPC APOE CPT1A CPT2 LIPE APOA5 APOA1 PNLIPRP2 PLB1 LPL LIPA CPT1B DGAT1 CD36 APOB MOGAT2 MOGAT3
PNPLA3 APOC3 LIPG MOGAT1 MGLL LIPF APOA4 PNPLA4 SLC27A1

Gene list: TG(18:0/20:3n6/20:3n6)
Link: http://www.hmdb.ca/metabolites/HMDB45169
